# CADO-ES1

Organism: Homo sapiens
Source: Harmonizome dataset COSMIC Cell Line Gene Mutation Profiles
Set type: cell line
Association: gene-cell line associations by mutation of gene in cell line
Measurement: gene mutation by data aggregation

Genes (496):
APC, GALNT17, CLIP1, ASPDH, MUC17, THADA, RINT1, ANKRD6, MYO16, NDST4, PRODH2, ZBTB48, HELZ2, LRRC8A, GSE1, ZNF213, MUC5AC, MAP3K4, BBX, ARHGEF17, MAP3K20, NEFH, PPP1R26, SLC1A3, DUSP26,
RELN, CFAP46, PKD1L1, ANKRD13C-DT, DTNB, ZNF831, MCC, H4C7, SCAPER, GP9, PLG, TMPRSS4, PRSS8, FHIP2A, MFNG, HECW2, SEC24C, SOX8, TTN, ATF1, POLH, CHPF2, MYRIP, FLNC, SLC18A1,
RIMBP2, MAP1S, PCID2, DICER1, NDUFB5, TNPO1, LIG1, TULP4, PKN1, NIBAN1, OR51J1, ABR, MUC12, COL6A2, CDAN1, CST3, ZNF236, SLC12A1, ZNF484, MAP2, NOLC1, JAKMIP1, SEPTIN14, TPO, CCR2,
ZNF440, PPIAL4G, ADAMTS18, TRIM64C, ECHDC3, GRIP1, ATF7, ELL2, CCDC9, USP4, GIGYF2, ZNF609, MYH2, AGO2, TRIM40, USH1C, CDX1, TTF1, ARSA, ESRP1, SPEF2, MAGIX, PKN3, HMGCL, ZNF556,
HTT, RELT, GLB1L2, MUC16, PRDM5, EP400, CPNE2, ARHGEF10, DNHD1, SIX6, FBXW9, PRAMEF10, OR8H1, ZNF782, OR7A2P, CLCN2, PPL, FEM1A, LRRC32, IGFN1, LAMC1, PPP1R3D, SEL1L2, RC3H2, PIK3C2G,
APOBEC3A, HOOK2, ZFHX3, GARNL3, DNAJC9-AS1, PREX1, PRG2, COL7A1, SECISBP2L, EFS, DHX34, HTRA1, PPP4R3A, SPATA24, ZNF165, KCTD14, SH3BP5, COL6A6, NUP188, HOXB3, COL18A1, ROS1, CHD5, AR, CAMK2B,
NCKAP1L, SPECC1L, ABCB1, ALS2, PEG3, TRAPPC3L, GLI2, TTK, ZIM2, FRMPD3, RCC2, DHFR2, NME4, AGFG2, FAM181A, HAUS6, MAPK13, CD300LF, LDLRAD1, PCBP2, MORN1, DGKG, FAM131A, KHDC4, SLX4,
MRGPRX3, MUC4, SLC16A7, TBC1D21, SEC61A2, PKP1, NLRP14, ERAP2, PRKCZ, WFDC8, LAP3, DNAJC2, ATL1, PXMP2, HERPUD2, TIFAB, DBP, HYDIN, ANKRD53, GPR17, SLC2A11, HBS1L, SSTR1, CACNA2D4, GPRIN2,
NEK9, CNTN6, NRG2, DENND5A, GABRG1, DUOX1, RNF103, MUC5B, PCDHA1, HGS, PATJ, TBC1D2B, MAGEC2, NBEAL2, WDR36, NCR3LG1, PRR23A, CSF1R, SRSF5, OR2AG1, PDP1, PRDM4, OGFR, EML5, ARID5B,
HEATR1, DNAH11, BAIAP2, SLC45A1, VPS13D, GRIA3, DST, NR0B1, SERINC4, CUBN, DIP2A, FOCAD, MYOT, EHMT2, IARS1, ARHGAP11A, FAF2, LPO, EPS8L2, PRUNE2, CDH24, ZNF208, USP6NL, LILRB5, ATAD2,
GNB3, KRTAP9-4, ZNF493, LILRB3, GOLGA3, DMD, ALDH8A1, LUC7L2, IGDCC4, SELPLG, TMPRSS13, CCN2, EPG5, CAPZB, NPHP4, PDZD4, OTOF, PACSIN2, CD163L1, CAPN3, CEP350, DCBLD1, MED16, SLC4A11, MRM3,
DCTN6, POLQ, NDUFS1, ATP13A5, TMPRSS6, PLA2G3, CHST4, DALRD3, ZNF638, SH3GL2, ADAR, DOCK2, ZNF253, ASGR2, WAC, KRTAP9-2, LRRC10, CRIPAK, SLC8B1, NOC2L, TBCD, TRAIP, CELF4, PCNT, SULF2,
ARHGAP27, ROBO1, ABCF3, SPTA1, CT47B1, ADAMTS17, HDAC4, CEP192, RP1, MYD88, ZNF211, ATF5, DEPDC1, MTF2, CACNA1A, CCDC180, VSIG10, POM121, OR14C36, DHX58, KLK11, DSP, PCDH15, GALNT14, AWAT2,
ACVRL1, CUL9, LIMS1, SYNE1, CMYA5, CCR1, ADGRG6, CHID1, ZNF23, VEPH1, IMPDH1, SLC25A21, NCKAP5L, BRCA2, TRADD, SPEN, TXNDC11, RSKR, KRTAP10-1, SORL1, WNK2, ALOX15, ZNF804A, PKHD1L1, SNAPC4,
FHOD1, MATN2, AIDA, CNOT12, NUP210L, FNIP1, CAPN9, COL11A1, CFAP53, AVIL, OR5P3, UBQLN3, PCDH18, AGPS, STON2, TPTE, DCDC1, OBSCN, LAMA2, MMP13, ERF, HNF1B, NLRP13, TMEM132C, NPAS1,
NR5A2, NCAPD3, F7, TSGA10, SLC25A10, SULT1B1, DPP9, EXOC3, RREB1, MYBPH, SLC27A1, CBFA2T3, EFHB, TRIML2, TLR10, JMJD8, MOGS, TRIM74, ADCY10, IVNS1ABP, SYNPO2L, DACT1, ZNF41, TAS2R3, TMEM231,
KLHL17, PKHD1, TCP11L1, VPS13C, SS18L1, SLC22A1, ATP8B2, C2CD3, RHAG, PCNX1, OR1L6, KNDC1, ZACN, CLEC4A, PLA2G4E, PCLO, GPR39, C9, TP53RK, PRF1, IDO1, WDR75, PPP4R2, MXRA5, ZMYM3,
SYNJ2, CIBAR1, RPGR, EFCAB6, ABLIM3, ZFHX2, POLR3K, MLX, TJP2, MYLK, GP1BA, NKTR, ATF6B, TCHH, CDKL5, IFNL2, CSMD3, DNTT, LRRN3, REXO1, TRARG1, CNTNAP2, TRMT6, LRPPRC, SNAP23,
ADGRF3, PDZRN4, HRC, ABHD16A, FLG, SVIL, CENPC, DHX8, TUBB2B, KMT2C, PRAMEF2, MED12, CRACR2A, LSS, NEU3, KRTAP4-12, FYB1, CREB3L3, OR10H3, TRPC1, OTOG, PAMR1, TMEM89, SLC39A13, CFAP43,
R3HDML, SEC22C, DMBT1, NMUR2, RRP12, NEB, CD1A, SDK2, ALOX12B, CRLF1, TRAPPC6B, ORM2, ZNF486, R3HCC1, INKA2, PKD2L1, HIRA, FOXG1, CACNA1H, DAB2, YLPM1
